Organism: Homo sapiens
Source: miEAA, GO Annotations indirect mature

microRNAs (27):
hsa-miR-93-5p, hsa-let-7b-5p, hsa-miR-96-5p, hsa-miR-149-5p, hsa-miR-92a-3p, hsa-miR-23b-3p, hsa-miR-769-3p, hsa-miR-766-3p, hsa-miR-25-3p, hsa-miR-29b-2-5p, hsa-miR-501-5p, hsa-miR-218-5p, hsa-miR-320a-3p, hsa-miR-17-3p, hsa-miR-106b-3p, hsa-miR-877-3p, hsa-miR-484, hsa-miR-644a, hsa-miR-324-3p, hsa-miR-331-3p, hsa-miR-615-3p, hsa-miR-29c-3p, hsa-miR-17-5p, hsa-miR-342-5p, hsa-miR-423-5p,
hsa-miR-1229-3p, hsa-miR-296-3p

microRNA set: peptidyl-cysteine S-nitrosylase activity (GO:0035605)
